Organism: Rattus norvegicus
Source: SMPDB, Enrichment Map gene sets
Note: members projected from human orthologs

Genes (6):
- Agtr1a (angiotensin II receptor, type 1a)
- Ace (angiotensin I converting enzyme)
- Gnb1 (G protein subunit beta 1)
- Agt (angiotensinogen)
- Ren (renin)
- Gnaq (G protein subunit alpha q)

Pathway: Olmesartan Action Pathway
Identifier: SMP0000163
